Ogden syndrome
Danio rerio, Alliance of Genome Resources disease annotations

A syndrome characterized by postnatal growth failure, severely delayed psychomotor development, variable dysmorphic features, and hypotonia and has material basis in X-linked recessive or X-linked dominant mutation in the NAA10 gene on chromosome Xq28.

Identifier: DOID:0050781
Synonyms: N-alpha-acetyltransferase; NATD; N-terminal acetyltransferase deficiency; OGDNS; X-linked malformation and infantile lethality syndrome
Parent terms: is a X-linked monogenic disease; is a syndrome; is a carbohydrate metabolic disorder; is a N Acetyltransferase Deficiency; is a Growth Disorders; is a Multiple Abnormalities; is a Developmental Disabilities; is a Psychomotor Disorders
Evidence codes: IEA electronic annotation

Associated genes (1):
- naa10 (N-alpha-acetyltransferase 10, NatA catalytic subuni): implicated via orthology, IEA based on ARD1 (Sce), NAA10 (Hsa)
